# ZNF786 (zinc finger protein 786)

Organism: Homo sapiens
Source: ChEA3 tissue library, hematopoietic
Content: genes co-expressed with the factor in samples of this tissue

Co-expressed genes (300):
TRABD2A, MACC1, KRTAP19-11P, RP11-541G7.4, CST12P, RP11-32B5.5, TRBV22OR9-2, KRTAP12-2, RP11-802H3.1, RP11-12N13.2, CTD-2008P7.7, OR3A5P, TAAR9, DCDC1, NEK4P1, RP11-138C24.2, RP11-444C12.1, OR9I3P, CTB-14A14.1, APOA4, AC009237.10, RPL23AP34, OR11J2P, KLHL33, RP11-794P6.2,
CABP2, ATE1OSP, RP11-19J5.1, CSNK1G3, RP5-1114G22.1, BCL2L12P1, SLCO1A2, ZNF442, SUMF1, AC079781.8, GALNTL5, TMEM235, C2orf72, OR1G1, RP11-1137G4.4, ZNF429, ITIH5, RP11-143H17.1, IFT22, FOXK1, WDPCP, L1TD1, IGLVIV-66-1, LECT2, PCDHA4,
RNF6P1, IGHVII-30-43, LTN1, SPAG6, TMCO5B, RYR2, OOSP2, HLFP1, DNAAF1, ZNF492, ARHGAP22, GPR149, ACP7, FAM153B, LHFPL7, SYTL2, RP11-506B6.7, GML, RP11-402K9.1, COL6A4P1, ADGRG2, RTBDN, ZBTB8B, ATP13A5, VSTM1,
CHST12, OR5BB1P, CDKL5, VIPR2, KCNG4, RP5-1198O20.5, RBM22P2, OR52E4, HPRT1P2, ZNF471, NUBPL, SLC44A3-AS1, HSPB9, POTEC, FGF5, RP11-436P7.2, RP11-325O24.2, OR7E10P, MYO10, VSTM4, KRTAP10-11, MGAT4C, GHR, GDF5-AS1, OPRD1,
RP11-153I24.5, ZNF70, RP5-890O15.3, AP006285.1, AP006285.2, RP11-98P2.1, CNTNAP3B, AC156455.2, PTPN14, CYP1A2, LYZL1, INSL6, AC091813.2, CFTRP1, SENP8, CNDP1, CICP1, GFAP, ARMC9, OR6J1, RIMS2, RP11-312B18.1, RP11-415H23.4, BARX2, KRTAP12-3,
RGR, RP11-286N22.8, C2CD3, RP11-1152B5.1, ATP6V0CP3, SLC14A2, HMGA1P5, FTLP17, GTF3AP6, DNAJC15, KLF8, CASP14, MPV17L, FAM228B, RP11-395C17.1, DRD1, GRAMD4P3, GLB1L3, HAMP, CA5A, RP11-327P2.7, LCE6A, AC130464.1, C15orf40, PLPP2,
NPAP1, FKBP4P7, ZNF519, RP11-294C11.1, HIF3A, RP11-546B8.6, SLC38A8, AMN1, OR2AS1P, RP11-815I22.1, CYP4F60P, TLCD2, VGLL3, TM2D3, ADAMTSL3, GFOD2, CRPPA, AC003682.17, RP11-382D8.5, OR7E94P, DACT3, AC012075.1, PPY2P, CP, ZC3H11D,
RP11-10O17.1, CFAP221, ZNF793, SLC35E3, RP1, ADAMTS4, COL20A1, RILPL1, ZKSCAN3, HINFP, HSD11B1L, PCDHB1, AACS, NR1I3, MTND6P15, KIR3DX1, SCD5, SSTR2, RPAP2, TSPAN10, PKNOX1, C5AR2, MARCHF9, OR4K3, SLC22A25,
MYO15A, RPS6KA5, SCN3B, NME7, SAG, RP11-529A4.4, CDC20B, MEPCE, FBLIM1, TFPI, MTCO1P51, RP11-702L6.1, NRDE2, RP11-451O13.1, ZNF43, RP11-672F9.1, CCDC169, MTCO1P6, RP11-483E23.3, HYPK, UBE2D4, AP4S1, SEMA4C, FBXO24, FBXO27,
COX7B2, TLCD3B, PCDHA10, TBL1XR1, NKAP, WFDC1, EPO, KCNH6, AC008072.1, FBXL18, EIF4E1B, CCDC172, KLHL27, MIPOL1, TMEM266, ARPIN, FAM74A4, FAM221A, VN1R104P, PCDHB9, CYP21A1P, TRIM73, PIP5KL1, TSHZ2, ZNF599,
PITX3, RP11-217O12.1, ZNF554, RP11-536C10.3, MARVELD3, CTD-2568A17.1, TNFRSF19, MYORG, CACNA1A, RP11-108M12.2, VN1R53P, SLC19A3, LGI3, RPS3AP54, ANGPTL8, SFTPB, CYSLTR1, STOML1, DAPK2, ZNF382, CHRNA5, PDCD6IPP2, ZNF483, AC007383.6, FRK,
ZNF829, HSD3B2, HES2, EVI5, DNAH9, HUNK, MTG2, PTPN3, CYP2B7P, SCIN, EPHA3, SOX13, TACC2, ZNF843, GADL1, RP11-1348G14.1, TRIM4, KIAA1210, SERAC1, NOPCHAP1, ADCY2, PRSS27, RP11-567M21.3, CYB5R4, RP11-47I22.4
